# cholangitis, sclerosing

Organism: Homo sapiens
Source: Harmonizome dataset GAD Gene-Disease Associations
Set type: disease
Association: gene-disease associations curated from genetic association studies
Measurement: genetic association by data aggregation from genome-wide association and other genetic association studies

Genes (11):
BCL2L11, CCR5, CFTR, HLA-B, HLA-DQA1, HLA-DQB1, HLA-DRB1, ICAM1, MMP3, MST1, TNF
